Organism: Homo sapiens
Source: Harmonizome dataset PFOCR Pathway Figure Associations 2024
Set type: pathway
Association: protein-pathway associations extracted from figures in published literature
Measurement: association by literature curation

Genes (23):
- BCCIP (BRCA2 and CDKN1A interacting protein)
- BRAF (B-Raf proto-oncogene, serine/threonine kinase)
- BRCA1 (BRCA1 DNA repair associated)
- BRIP1 (BRCA1 interacting DNA helicase 1)
- CABLES1 (Cdk5 and Abl enzyme substrate 1)
- DMTF1 (cyclin D binding myb like transcription factor 1)
- DNAJB4 (DnaJ heat shock protein family (Hsp40) member B4)
- DTL (denticleless E3 ubiquitin protein ligase adapter)
- EIF1AD (eukaryotic translation initiation factor 1A domain containing)
- ELL (elongation factor for RNA polymerase II)
- HNF4A (hepatocyte nuclear factor 4 alpha)
- KIF20A (kinesin family member 20A)
- LATS1 (large tumor suppressor kinase 1)
- LCMT2 (leucine carboxyl methyltransferase 2)
- NPAT (nuclear protein, coactivator of histone transcription)
- PELO (pelota mRNA surveillance and ribosome rescue factor)
- PERP (p53 apoptosis effector related to PMP22)
- POLR3E (RNA polymerase III subunit E)
- PYHIN1 (pyrin and HIN domain family member 1)
- RPS25 (ribosomal protein S25)
- SUGT1 (SGT1 assembly cochaperone of MIS12 kinetochore complex)
- TCF21 (transcription factor 21)
- TMF1 (TATA element modulatory factor 1)

Gene list: PMC2858157__F7
Reconstruction of Gene Regulatory Modules in Cancer Cell Cycle by Multi-Source Data Integration (Pathway Figure Optical Character Recognition, )
Study: PMC2858157
Link: https://pfocr.wikipathways.org/figures/PMC2858157__F7.html
